# plasma membrane of cell tip

Organism: Candida albicans SC5314
Source: Gene Ontology annotations
Aspect: cellular component
Evidence codes: IEA electronic annotation

The portion of the plasma membrane surrounding the cell tip.

Genes annotated directly: located in, IEA (7):
FLC2 GAP1 GAP2 GSC1 PTR22 STE3 WSC1

Further genes annotated to more specific terms (1):
- RAX2 (Rax2p)

Identifier: GO:0031520
Synonyms: 'plasma membrane, cell tip'
Parent terms: is a plasma membrane region; part of cell tip
Child terms with annotated genes: plasma membrane of growing cell tip (1)
